Disease: autosomal dominant distal hereditary motor neuronopathy 5
Species: Homo sapiens
Database: Alliance of Genome Resources disease annotations
Description: An autosomal dominant distal hereditary motor neuronopathy that is characterized by onset of distal muscle weakness and atrophy predominantly affecting the upper limbs in the first few decades of life and that has material basis in heterozygous mutation in the GARS gene on chromosome 7p14.
Identifier: DOID:0111203
Synonyms: DHMN5; DHMN5A; DHMN-V; DHMN VA; distal hereditary motor neuronopathy, Harding type VA; distal hereditary motor neuronopathy type 5
Parent terms: is a autosomal dominant distal hereditary motor neuronopathy
Evidence codes: IAGP association of genotype and phenotype

Associated genes (1):
- GARS1 (glycyl-tRNA synthetase 1): implicated, IAGP
